# central nervous system myelin maintenance

Organism: Macaca mulatta
Source: Gene Ontology annotations
Aspect: biological process
Evidence codes: IBA biological aspect of ancestor; IEA electronic annotation

The process in which the structure and material content of mature central nervous system myelin is kept in a functional state.

Genes annotated directly (3):
- CLU (clusterin): involved in, IEA
- FA2H (fatty acid 2-hydroxylase): involved in, IBA
- MYRF (myelin regulatory factor): involved in, IBA

Identifier: GO:0032286
Synonyms: central nervous system myelin sheath maintenance; myelin maintenance in central nervous system
Parent terms: is a myelin maintenance; part of central nervous system myelination
